Disease: Macrocephaly-intellectual disability-autism syndrome
Species: Homo sapiens
Database: Orphanet rare diseases and associated genes
Description: A rare, genetic, neurological disease characterized by association of macrocephaly, dysmorphic facial features and psychomotor delay leading to intellectual disability and autism spectrum disorder. Facial dysmorphism may include frontal bossing, hypertelorism, midface hypoplasia, depressed nasal bridge, short nose, and long philtrum.
Identifier: ORPHA:210548
Parent terms: is a Other syndrome with a central nervous system malformation as a major feature; is a Multiple congenital anomalies/dysmorphic syndrome-intellectual disability; is a Rare disease with autism; is a Genetic syndrome with a central nervous system malformation as a major feature; is a Genetic multiple congenital anomalies/dysmorphic syndrome-intellectual disability

Associated genes (2):
- PTEN (phosphatase and tensin homolog): disease-causing germline mutation(s), PMID:15805158 PMID:17286265 PMID:19265751
- HEPACAM (hepatic and glial cell adhesion molecule): disease-causing germline mutation(s), PMID:21419380
